Organism: Bos taurus
Source: Gene Ontology annotations
Aspect: biological process
Evidence codes: IBA biological aspect of ancestor

Genes annotated directly (2):
- GPC1 (glypican 1): involved in, IBA
- GPC2 (glypican 2): involved in, IBA

Further genes annotated to more specific terms (89):
ACSL3, ACTB, ADAM10, AGR2, AKAP5, AKT1, ALDH7A1, ARF6, ARHGAP44, ARHGEF16, ATP2B4, ATP2C1, CAMK2B, CAMK2D, CD81, CDK5, CIB1, CLIP3, CLN3, CNST, CRIPT, CSK, DAG1, DPP10, DSG1,
DSG3, EFCAB7, EGFR, EPHA3, FZD9, G3MWX2, GABARAP, GPC4, GPER1, GRK2, GSN, HRAS, ITGA3, ITGB1, KIF5B, LAMA1, LRP1, LRP4, LYPLA1, LZTFL1, MESD, MEST, MMP14, MRAP2, MUSK,
NETO1, NETO2, NKD2, NUMB, OGT, PDPK1, PGRMC1, PICALM, PID1, PIK3CA, PIK3R1, PKDCC, PKP1, PLS1, PPP2R5A, PRKACA, PRKCI, RACK1, RAMP3, RAP1A, SFN, SHISA6, SIRT6, SPTBN1, STAC,
STAC2, STAC3, STX3, TGFB1, TMEM108, TRAF6, VAMP4, VPS4A, VTI1B, WNK3, WNK4, ZDHHC2, ZDHHC5, ZDHHC7

GO term: regulation of protein localization to membrane
Any process that modulates the frequency, rate or extent of protein localization to membrane.
Identifier: GO:1905475
Synonyms: regulation of protein localisation in membrane; regulation of protein localization in membrane
Parent terms: is a regulation of protein localization; is a regulation of cellular localization
Regulates: regulates protein localization to membrane
Child terms with annotated genes: regulation of neurotransmitter receptor localization to postsynaptic specialization membrane (11); regulation of postsynaptic density protein 95 clustering (1); regulation of protein localization to plasma membrane (64); regulation of protein localization to ciliary membrane (3); regulation of receptor clustering (9); negative regulation of protein localization to membrane (18); positive regulation of protein localization to membrane (47)
